# TXNDC15

Organism: Homo sapiens
Source: miEAA, miRTarBase mature

microRNAs (19):
hsa-miR-377-5p, hsa-miR-6499-3p, hsa-miR-92a-3p, hsa-miR-6086, hsa-miR-767-5p, hsa-miR-4257, hsa-miR-25-3p, hsa-miR-455-3p, hsa-miR-6807-5p, hsa-miR-92b-3p, hsa-miR-32-5p, hsa-miR-1247-3p, hsa-miR-363-3p, hsa-miR-6516-5p, hsa-miR-367-3p, hsa-miR-500a-3p, hsa-miR-6828-5p, hsa-miR-18a-5p, hsa-miR-2467-3p
